Organism: Homo sapiens
Source: Harmonizome dataset CTD Gene-Disease Associations
Set type: disease
Association: gene-disease associations by manual literature curation
Measurement: association by literature curation

Genes (13):
MS4A2, PTGDR2, TBX21, LTC4S, HLA-DPB1, POSTN, PTGER2, PTGS2, PTGIR, CYSLTR1, CYSLTR2, TBXA2R, CCR3

Set: Asthma, Aspirin-Induced
Link: http://ctdbase.org/detail.go?type=disease&acc=MESH:D055963
